Organism: Homo sapiens
Source: Enrichr library Rummagene transcription factors
Set type: gene sets mined from supplementary tables of open-access papers
Resource: https://rummagene.com/

Genes (50):
- ADAMTS13 (ADAM metallopeptidase with thrombospondin type 1 motif 13)
- ADAMTSL2 (ADAMTS like 2)
- AIF1L (allograft inflammatory factor 1 like)
- ANGPTL2 (angiopoietin like 2)
- ANXA1 (annexin A1)
- ASPN (asporin)
- CAV1 (caveolin 1)
- CCDC3 (coiled-coil domain containing 3)
- CCL19 (C-C motif chemokine ligand 19)
- CCL21 (C-C motif chemokine ligand 21)
- CERCAM (cerebral endothelial cell adhesion molecule)
- COL14A1 (collagen type XIV alpha 1 chain)
- COL1A2 (collagen type I alpha 2 chain)
- COL5A1 (collagen type V alpha 1 chain)
- COLEC10 (collectin subfamily member 10)
- CTHRC1 (collagen triple helix repeat containing 1)
- DEFB1 (defensin beta 1)
- DPYSL2 (dihydropyrimidinase like 2)
- ELN (elastin)
- FGFR1 (fibroblast growth factor receptor 1)
- GAS1 (growth arrest specific 1)
- GEM (GTP binding protein overexpressed in skeletal muscle)
- HGF (hepatocyte growth factor)
- LAMB1 (laminin subunit beta 1)
- LAMC3 (laminin subunit gamma 3)
- LOXL2 (lysyl oxidase like 2)
- LPAR1 (lysophosphatidic acid receptor 1)
- LRRC17 (leucine rich repeat containing 17)
- NIBAN2 (niban apoptosis regulator 2)
- NOS3 (nitric oxide synthase 3)
- NPDC1 (neural proliferation, differentiation and control 1)
- NRARP (NOTCH regulated ankyrin repeat protein)
- OGN (osteoglycin)
- OLFM1 (olfactomedin 1)
- PLAT (plasminogen activator, tissue type)
- PTGDS (prostaglandin D2 synthase)
- PTN (pleiotrophin)
- PTPRN2 (protein tyrosine phosphatase receptor type N2)
- RECK (reversion inducing cysteine rich protein with kazal motifs)
- RNF122 (ring finger protein 122)
- ROR2 (ROR family WNT receptor 2)
- SCARA5 (scavenger receptor class A member 5)
- SEMA3C (semaphorin 3C)
- STMN2 (stathmin 2)
- SULF1 (sulfatase 1)
- TCEAL3 (transcription elongation factor A like 3)
- TCEAL5 (transcription elongation factor A like 5)
- TNC (tenascin C)
- TRIM24 (tripartite motif containing 24)
- TSPYL5 (TSPY like 5)

Gene set: PMC9513313-Table 1.docx-3-AEBP1 AEBP1
Study: PMC9513313
